# Succinate Signalling

Organism: Homo sapiens
Source: PathWhiz, Enrichment Map gene sets

Genes (6):
HIF1A, IL1B, NLRP3, P4HA3, SIRT3, TLR4

Identifier: PW084312
